Organism: Caenorhabditis elegans
Source: WormEnrichr library Anatomic Associations WormBase 2018
Set type: genes associated with an anatomical structure

Genes (33):
src-1, dop-6, eat-4, flp-11, flp-10, sre-4, nhr-67, cylc-2, npr-17, nssp-62, rig-1, unc-103, efn-2, ugt-50, cam-1, npr-5, wrk-1, che-7, pnc-1, tax-6, gcy-12, flp-8, npr-1, dkf-2, rig-6,
unc-9, csk-1, tyra-3, flr-4, npr-22, ser-2, mps-4, ida-1

Gene set: AUA(WBbt:0006817)
